Organism: Homo sapiens
Source: Alliance of Genome Resources disease annotations
Evidence codes: IAGP association of genotype and phenotype

Associated genes (1):
- FHL1 (four and a half LIM domains 1): implicated, IAGP

Disease: Uruguay faciocardiomusculoskeletal syndrome
A syndrome characterized by distinctive facial appearance, muscular hypertrophy, and cardiac ventricular hypertrophy that has material basis in hemizygous mutation in the FHL1 gene on chromosome Xq26.3.
Identifier: DOID:0112148
Synonyms: faciocardiomusculoskeletal syndrome, Uruguay type; FCMSU
Parent terms: is a cardiomyopathy; is a muscular disease; is a syndrome; is a Facies; is a Multiple Abnormalities
